Set: rad51d
Organism: Homo sapiens
Source: Harmonizome dataset GeneRIF Biological Term Annotations
Set type: biological term
Association: gene-biological term associations from literature-supported statements describing functions of genes
Measurement: association by literature curation
RAD51 paralog D. The protein encoded by this gene is a member of the RAD51 protein family. RAD51 family members are highly similar to bacterial RecA and Saccharomyces cerevisiae Rad51, which are known to be involved in the homologous recombination and repair of DNA. This protein forms a complex with several other members of the RAD51 family, including RAD51L1, RAD51L2, and XRCC2. The protein complex formed with this protein has been shown to catalyze homologous pairing between single- and double-stranded DNA, and is thought to play a role in the early stage of recombinational repair of DNA. Alternative splicing results in multiple transcript variants. Read-through transcription also exists between this gene and the downstream ring finger and FYVE-like domain containing 1 (RFFL) gene. [provided by RefSeq, Jan 2011] (NCBI Entrez Gene Database, 5892)

Genes (5):
RAD51C, RAD51D, BRCA1, BRCA2, MIR107
